Organism: Homo sapiens
Source: Rat Genome Database disease ontology annotations
Evidence codes: IEP expression pattern

Genes annotated directly (1):
- IL10 (interleukin 10): IEP PMID:26723902

Disease: lip cancer
Identifier: DOID:8564
Synonyms: malignant neoplasm of commissure of lip; malignant neoplasm of external lip, not specified as upper or lower; malignant neoplasm of labial commissure of lip; malignant neoplasm of lip; malignant neoplasm of lip, external; malignant neoplasm of lip, inner aspect
Parent terms: is a oral cavity cancer; is a Lip Neoplasms
